Organism: Homo sapiens
Source: Harmonizome dataset HuGE Navigator Gene-Phenotype Associations
Set type: phenotype
Association: gene-phenotype associations by automated GWAS curation
Measurement: genetic association by text-mining

Genes (16):
COMT, NPSR1, ANKK1, ARRB2, MORC1, NR3C1, DRD3, SLC6A4, TACR1, EDA, OXTR, HTR1A, BDNF, DRD2, ABCB1, GRIN2A

Set: Galvanic Skin Response
